PMC8167176-41598 2021 90676 MOESM4 ESM.xlsx-Up list-Gene Name
Homo sapiens, Enrichr library Rummagene signatures

Study: PMC8167176
Set type: gene sets mined from supplementary tables of open-access papers
Resource: https://rummagene.com/

Labelled up (16):
EBP, PPP1R1B, PIGQ, XXYLT1, AMDHD1, ACBD3, ARHGAP28, CLIC5, LDLR, CGREF1, EIF2B4, ATP6V1F, ALDH1A1, PIGP, TUBGCP4, REEP6
